# alanine biosynthetic process

Organism: Saccharomyces cerevisiae S288C
Source: Gene Ontology annotations
Aspect: biological process
Evidence codes: IMP mutant phenotype

The chemical reactions and pathways resulting in the formation of alanine, 2-aminopropanoic acid.

Genes annotated directly (1):
- ALT1 (alanine transaminase ALT1): involved in, IMP PMID:19396236

Identifier: GO:0006523
Synonyms: alanine anabolism; alanine biosynthesis; alanine formation; alanine synthesis
Parent terms: is a amino acid biosynthetic process; is a carboxylic acid biosynthetic process
Child terms with annotated genes: L-alanine biosynthetic process (1)
